Organism: Mus musculus
Source: miEAA, miRWalk GO mature

microRNAs (6):
- mmu-miR-301b-3p
- mmu-miR-190a-5p
- mmu-miR-362-5p
- mmu-miR-15a-5p
- mmu-miR-223-3p
- mmu-miR-340-5p

microRNA set: GO0032438 melanosome organization
